Organism: Drosophila melanogaster
Source: Alliance of Genome Resources disease annotations
Evidence codes: IEA electronic annotation

Associated genes (3):
- Gprk1 (G protein-coupled receptor kinase 1): marker via orthology, IEA based on GRK2 (Hsa)
- SdhA (Succinate dehydrogenase, subunit A (flavoprotein)): implicated via orthology, IEA based on SDH1 (Sce)
- dap (dacapo): implicated via orthology, IEA based on Cdkn1b (Rno)

Further genes annotated to more specific terms (14):
- CG4842 (uncharacterized protein)
- Myc (Myc)
- Pdh (Photoreceptor dehydrogenase)
- slbo (slow border cells)
- Cad87A (Cadherin 87A)
- Mnn1 (Menin 1)
- Adhr (Adh-related)
- dpp (decapentaplegic)
- Fbp2 (Fat body protein 2)
- CG1847 (uncharacterized protein)
- Galphas (G protein alpha subunit s)
- CG18814 (uncharacterized protein)
- Usp8 (Ubiquitin specific protease 8)
- Egfr (Epidermal growth factor receptor)

Disease: pituitary adenoma
A pituitary gland benign neoplasm that derives from glandular epithelial cells.
Identifier: DOID:3829
Synonyms: adenoma of the pituitary gland; pituitary adenomas; pituitary gland adenoma
Parent terms: is a pituitary gland benign neoplasm; is a adenoma
Child terms with annotated genes: pituitary adenoma 5 (1); pituitary adenoma 1 (1); pituitary adenoma 3 (1); functioning pituitary adenoma (11)
